# Tyr

Organism: Mus musculus
Source: miEAA, miRTarBase mature

microRNAs (7):
mmu-miR-1195 mmu-miR-24-3p mmu-miR-3089-5p mmu-miR-3106-5p mmu-miR-546 mmu-miR-679-5p mmu-miR-713
